# hemochromatosis type 5

Organism: Rattus norvegicus
Source: Rat Genome Database disease ontology annotations
Evidence codes: ISO sequence orthology

A hemochromatosis that has material basis in heterozygous mutation in the FTH1 gene on chromosome 11q12.

Genes annotated directly (2):
- Fth1 (ferritin heavy chain 1): ISO from OMIM
- Tfr2 (transferrin receptor 2): ISO from ClinVar PMID:28492532

Identifier: DOID:0111031
Synonyms: FTH1-associated iron overload; FTH1-related iron overload; HEREDITARY HEMOCHROMATOSIS TYPE 5; HFE5; iron overload, autosomal dominant
Parent terms: is a hemochromatosis
